CDP-diacylglycerol biosynthetic process
Escherichia coli K-12, Gene Ontology annotations

The chemical reactions and pathways resulting in the formation of CDP-diacylglycerol, CDP-1,2-diacylglycerol, a substance composed of diacylglycerol in glycosidic linkage with cytidine diphosphate.

Identifier: GO:0016024
Synonyms: CDP-diacylglycerol anabolism; CDP-diacylglycerol biosynthesis; CDP-diacylglycerol formation; CDP-diacylglycerol synthesis
Parent terms: is a CDP-diacylglycerol metabolic process; is a glycerophospholipid biosynthetic process
Aspect: biological process
Evidence codes: IBA biological aspect of ancestor; IDA direct assay; IEA electronic annotation; IMP mutant phenotype

Genes annotated directly (3):
- cdsA (CDP-diglyceride synthetase): acts upstream of or within, IDA PMID:30751; IMP PMID:6273438 | involved in, IBA; IEA
- plsC (1-acylglycerol-3-phosphate O-acyltransferase PlsC): involved in, IEA
- plsB (glycerol-3-phosphate 1-O-acyltransferase): involved in, IEA
